Gene set: GOBP_CYTOCHROME_COMPLEX_ASSEMBLY
Species: Mus musculus
Database: MSigDB 2026.2.Mm, GO biological process
Description: cytochrome complex assembly
Exact source: GO:0017004

Members (46):
Pet100, Cox16, Cox10, Cox15, Cep89, Uqcc3, Stmp1, Pnkd, Coa8, Lyrm7, Coa5, Cox6b2, Uqcc1, Surf1, Coa4, Uqcc2, Sco1, mt-Co3, Sco2, Coa6, Cox19, Slc25a46, Coa7, Cox11, Cmc1,
Fastkd3, Coa3, Cox18, Uqcc4, Pet117, Cyba, Smim20, Cox14, Uqcc5, Cox17, Timm21, Tmem223, Uqcrc1, Cox20, Hccs, Slc25a33, Taco1, Ttc19, Uqcc6, Ociad2, Bcs1l
